GOBP_NUCLEOLAR_LARGE_RRNA_TRANSCRIPTION_BY_RNA_POLYMERASE_I
Mus musculus, MSigDB 2026.2.Mm, GO biological process

nucleolar large rRNA transcription by RNA polymerase I

Exact source: GO:0042790

Members (20):
Crebbp Ddx11 Dedd Ippk Macroh2a1 Macroh2a2 Mars1 Mtor Ncl Nol11 Nop53 Pih1d1 Polr1a Polr1e Pwp1 Sirt7 Smarca4 Smarcb1 Taf1b Tcof1
